GO term: misfolded protein binding
Species: Homo sapiens
Database: Gene Ontology annotations
Description: Binding to a misfolded protein.
Identifier: GO:0051787
Parent terms: is a protein binding
Aspect: molecular function
Evidence codes: EXP inferred from experiment; IBA biological aspect of ancestor; IC inferred by curator; IDA direct assay; IEA electronic annotation; IMP mutant phenotype; IPI physical interaction

Genes annotated directly (18):
- DNAJC3 (DnaJ heat shock protein family (Hsp40) member C3): enables, IBA; IEA
- HDAC6 (histone deacetylase 6): enables, EXP PMID:17785525
- EDEM1 (ER degradation enhancing alpha-mannosidase like protein 1): enables, IDA PMID:19524542; IMP PMID:23233672
- STUB1 (STIP1 homology and U-box containing protein 1): enables, IDA PMID:16831871
- DNAJB9 (DnaJ heat shock protein family (Hsp40) member B9): enables, IDA PMID:18400946; IBA
- SDF2 (stromal cell derived factor 2): enables, IMP PMID:28597544; IEA
- DNAJC10 (DnaJ heat shock protein family (Hsp40) member C10): enables, IDA PMID:18400946; IBA
- CLU (clusterin): enables, IDA PMID:11123922; IPI with CP PMID:19996109; IPI with FGB PMID:19996109; IPI with ALB PMID:19996109; 1 more
- TOR1A (torsin family 1 member A): enables, IEA
- LONRF2 (LON peptidase N-terminal domain and ring finger 2): enables, IEA
- EIF2AK3 (eukaryotic translation initiation factor 2 alpha kinase 3): enables, IDA PMID:27917829
- CLUL1 (clusterin like 1): enables, IBA
- HSPA1A (heat shock protein family A (Hsp70) member 1A): enables, IDA PMID:28842558
- F12 (coagulation factor XII): enables, IC PMID:18725990
- BAG6 (BAG cochaperone 6): enables, IDA PMID:21636303; IBA
- HSPA5 (heat shock protein family A (Hsp70) member 5): enables, IDA PMID:18400946; IEA
- DNAJB11 (DnaJ heat shock protein family (Hsp40) member B11): enables, IDA PMID:28597544; IBA
- SDF2L1 (stromal cell derived factor 2 like 1): enables, IDA PMID:28597544; IEA
